GO term: NAD+-protein-serine ADP-ribosyltransferase activity
Species: Rattus norvegicus
Database: Gene Ontology annotations
Description: Catalysis of the reaction: L-seryl-[protein] + NAD+ = H+ + nicotinamide + O-(ADP-D-ribosyl)-L-seryl-[protein].
Identifier: GO:0140805
Parent terms: is a NAD+-protein mono-ADP-ribosyltransferase activity
Child terms with annotated genes: NAD+-histone H2BS6 serine ADP-ribosyltransferase activity (1); NAD+-histone H3S10 serine ADP-ribosyltransferase activity (1)
Aspect: molecular function
Evidence codes: IEA electronic annotation; ISO sequence orthology; ISS sequence or structural similarity

Genes annotated directly (2):
- Parp1 (poly (ADP-ribose) polymerase 1): enables, ISS; IEA; ISO
- Parp2 (poly (ADP-ribose) polymerase 2): enables, ISO
